LCK
Homo sapiens, Harmonizome dataset Hub Proteins Protein-Protein Interactions

LCK proto-oncogene, Src family tyrosine kinase. This gene is a member of the Src family of protein tyrosine kinases (PTKs). The encoded protein is a key signaling molecule in the selection and maturation of developing T-cells. It contains N-terminal sites for myristylation and palmitylation, a PTK domain, and SH2 and SH3 domains which are involved in mediating protein-protein interactions with phosphotyrosine-containing and proline-rich motifs, respectively. The protein localizes to the plasma membrane and pericentrosomal vesicles, and binds to cell surface receptors, including CD4 and CD8, and other signaling molecules. Multiple alternatively spliced variants, encoding the same protein, have been described. [provided by RefSeq, Jul 2008] (NCBI Entrez Gene Database, 3932)

Link: http://www.ncbi.nlm.nih.gov/gene/3932
Set type: hub protein
Association: protein-hub protein associations from aggregated protein-protein interaction data
Measurement: association by data aggregation

Genes (186):
ABL1, ABL2, ACAP2, ACLY, ACP1, ACTB, ADAM10, ADAM15, ARHGAP17, AXL, BCAR1, BTK, CBL, CBLB, CBLC, CCDC50, CCDC88A, CCR5, CD2, CD247, CD28, CD33, CD34, CD38, CD3E,
CD4, CD44, CD48, CD5, CD55, CD79A, CD79B, CD8A, CD8B, CDC25C, CDC42, CDK5, CHN2, CSF2RB, CSF3R, CSK, CTLA4, CTNND1, CTNND2, CYLD, DAPP1, DEF6, DGKA, DLG1, DNM2,
DOK1, DOK2, DOK3, EFS, ELP3, EPHA3, ERBB3, ESR1, ESR2, EZR, FAS, FASLG, FCGR3A, FLNB, FLT3, FYB1, FYN, G3BP1, GAB2, GABRG2, GAPDH, GRAP, HCLS1, HGS, HLA-B,
HSP90AA1, IFNAR1, IKBKG, IL2RB, INPP5D, INPPL1, INSR, ITK, ITSN2, JAK1, JAK3, KHDRBS1, KIR2DL3, KIT, LAT, LAX1, LCK, LCP2, LIME1, LPP, MAPK1, MAPK14, MAPK3, MAPK9, MED25,
MED28, MGRN1, MS4A1, MUC1, NEDD9, NFKBIA, NOTCH1, NR2F2, NR3C1, PAG1, PAK2, PECAM1, PI4KA, PIK3CA, PIK3CG, PIK3R1, PLCG1, PLCG2, PLD2, PPP2CA, PRDX1, PRKACA, PRKCA, PRKCD, PRKCE,
PRKCQ, PSTPIP1, PTEN, PTK2, PTK2B, PTPN11, PTPN22, PTPN6, PTPRA, PTPRC, PTPRCAP, PTPRF, PTPRH, PVR, PXN, RAF1, RASA1, RET, RPS27A, RUNX3, S100B, SERPING1, SH2B3, SH2D1A, SH2D2A,
SH3BP2, SH3KBP1, SHC1, SIGLEC10, SIT1, SKAP1, SLAMF1, SLC25A4, SLC4A1, SOCS3, SOS1, SPTAN1, SQSTM1, SRC, SSBP3, STAT1, STAT2, STAT3, STAT5A, SYK, TACC1, TEK, THY1, TRAT1, TRPV4,
TUB, TYROBP, UBC, UBE3A, UNC119, VAV1, VAV2, WAS, YES1, ZAP70, ZNF264
